LMO4
Homo sapiens, Harmonizome dataset Pathway Commons Protein-Protein Interactions

LIM domain only 4. This gene encodes a cysteine-rich protein that contains two LIM domains but lacks a DNA-binding homeodomain. The encoded protein may play a role as a transcriptional regulator or as an oncogene. [provided by RefSeq, Aug 2008] (NCBI Entrez Gene Database, 8543)

Link: http://www.ncbi.nlm.nih.gov/gene/8543
Set type: interacting protein
Association: protein-protein associations from low-throughput or high-throughput protein-protein interaction data
Measurement: association by data aggregation

Genes (44):
TINAGL1, GSK3B, SOS1, SMAD9, DDB1, HDAC1, DEAF1, TNFSF11, KIF3B, LDB2, RPS6KA6, HDAC2, NFYC, MTA1, GADD45A, GAB1, KPNA1, PTPN11, CTBP1, LDB1, ESR1, TSEN15, VAV1, PIAS1, NHLH1,
FOXO1, PLK1, GAB2, SEC24D, STAT3, GRB2, MITF, PTPRE, BRCA1, RBBP8, TCF21, PIAS3, MAP2K6, MERTK, CSNK2B, STAT1, PITPNB, ZNF675, ITSN1
